Yae1d1
Mus musculus, miEAA, miRTarBase mature

microRNAs (3):
- mmu-miR-743a-3p
- mmu-miR-743b-3p
- mmu-miR-5116
